Organism: Schizosaccharomyces pombe
Source: PomBase single-locus phenotype annotations

Genes whose perturbation gives this phenotype (1):
- trm8 (tRNA (guanine-N7-)-methyltransferase catalytic subunit Trm8): trm8delta (deletion, Substance quantification) PMID:32841241

Phenotype: abolished tRNA guanosine 7-methylation
A cellular process phenotype observed in the vegetative growth phase of the life cycle in which the posttranscriptional methylation of a guanosine residue in a tRNA molecule to form 7-methylguanosine does not occur.
Identifier: FYPO:0007609
Synonyms: abolished tRNA 7-methylguanosine formation; abolished tRNA guanosine 7-methylation during vegetative growth; abolished tRNA m7G formation; tRNA guanosine 7-methylation abolished
Parent terms: is a abnormal tRNA methylation
